# mucopolysaccharidosis-plus syndrome

Organism: Homo sapiens
Source: GenCC gene-disease validity submissions

Genes (1):
- VPS33A (VPS33A core subunit of CORVET and HOPS complexes): limited (autosomal recessive, Ambry Genetics); definitive (autosomal recessive, ClinGen) PMID:12538872 PMID:25783203; moderate (autosomal recessive, Genomics England PanelApp); strong (autosomal recessive, Labcorp Genetics (formerly Invitae)) PMID:27547915 PMID:28013294; 2 more

Identifier: MONDO:0015012
